microRNA set: adenylate cyclase inhibiting G protein-coupled glutamate receptor activity (GO:0001640)
Species: Rattus norvegicus
Database: miEAA, GO Annotations indirect mature

microRNAs (1):
rno-miR-34a-5p
